Organism: Homo sapiens
Source: DSigDB
Evidence: ChEMBL activity

Targets (4):
- CDK5 (cyclin dependent kinase 5): AC50 268.0 nM
- CDK5R1 (cyclin dependent kinase 5 regulatory subunit 1): AC50 268.0 nM
- NFE2L2 (NFE2 like bZIP transcription factor 2): Potency 7307.8 nM
- PTK2B (protein tyrosine kinase 2 beta): IC50 8776.0 nM

Compound: HTS-05058
